Organism: Drosophila melanogaster
Source: Alliance of Genome Resources disease annotations
Evidence codes: IEA electronic annotation

Associated genes (3):
- Ca-Ma2d (Ca[2+] channel Muscle-specific alpha2/delta subunit): implicated via orthology, IEA based on CACNA2D2 (Hsa)
- stj (straightjacket): implicated via orthology, IEA based on CACNA2D2 (Hsa)
- stol (stolid): implicated via orthology, IEA based on CACNA2D2 (Hsa)

Disease: cerebellar atrophy with seizures and variable developmental delay
An autosomal recessive intellectual developmental disorder characterized by cerebellar ataxia associated with atrophy of the cerebellar vermis on brain imaging, seizures, and variable developmental delay that has material basis in homozygous or compound heterozygous mutation in the CACNA2D2 gene on chromosome 3p21.
Identifier: DOID:0070741
Synonyms: CACNA2D2-related disorder; CASVDD
Parent terms: is a autosomal recessive intellectual developmental disorder; is a epilepsy; is a Developmental Disabilities; is a primary cerebellar degeneration
